Organism: Homo sapiens
Source: ChEA3 tissue library, urinary
Content: genes co-expressed with the factor in samples of this tissue

Co-expressed genes (300):
ZNF321P, ZNF552, ZNF440, TMC7, ZNF561, FRY, ZNF808, ZNF586, CRIPTOP5, SMG1, ACTR3C, SLC68A2P, DGKH, RP11-507K12.1, ZNF91, USP31, FER1L4, LONP2, TBX3, ACP6, ZNF320, SPG11, ARFGEF3, SMG1P1, DDX18P5,
IPO5P1, SDR42E1, PSMD10P1, RP1-95L4.2, RP11-420A21.1, RP11-255H23.2, CCSER1, HECTD2, ST3GAL5, HSD17B2, ARID1B, ACOXL, INPP4B, ANKMY1, MCTP2, SLC14A1, RPL37P1, RP1-315G1.1, SIDT1, PPFIBP2, OMG, ZNF439, NDUFS5P1, ZNF528, NPAS2,
SERINC5, ATP8B1, RP11-995C19.2, ZNF626, CYP4Z2P, SACK1F, LCOR, REL, ZNF562, AC006461.2, ZNF587B, NFAT5, IKZF2, ZNF69, COX6CP18, ZNF33B, KRTAP5-7, AP000769.1, RPS27P1, RP11-332O19.2, BTBD16, LIMD1, CTD-2062A1.2, ELK4, CYP3A5,
RP5-1049G16.4, SGPL1, GS1-165B14.2, NPIPB4, DIP2C-AS1, ENTPD3, TMEM63A, JMJD7-PLA2G4B, RP11-22B10.3, NF1, ZNF160, IQANK1, ZNF611, RP11-798G7.4, NADSYN1, ZNF814, CDC42EP3P1, KRR1P1, DENND2D, RP11-354B3.1, ZNF559-ZNF177, TET2, BNIP3P25, ZNF708, TIGD1,
SPDYE10, AAK1, WASH5P, ZNF662, SAMD12, VPS13D, ZNF493, RAB11FIP1P1, DHRS2, SPDYE16, TANC2, RP11-631M21.7, KARS1P1, POLR2J2, BNIP3P8, CTD-2331H12.5, ANKRD50, SPDYE8, RNF213, PGAP1, ZNF700, PFN1P2, TMPRSS4, TMEM154, RP11-8L18.3,
BNIP3P26, EMP2, CROT, BRWD1P3, ATOSA, ZNF816, SORL1, TRAK1, TATDN2P2, WDR74, ZNF799, B4GALNT2, GAPDHP42, ADGB, ZNF600, ERN2, CYP19A1, BNIP3P16, ZNF442, ATF7IP2, TULP4, CYP4F12, CYB5R2, TRERF1, VPS13C,
MR1, SLX4IP, ZNF211, BMP2KL, CMYA5, GS1-124K5.2, TTC6, AGO4, RPL17P25, SPDYE3, RP11-351O1.4, SPATA31G1, STK32A, ANKRD20A5P, MEAK7, AC002543.2, RPL12P36, RP11-705C15.2, ABCA6, IKBKB, TMEM181, PLEKHH1, CFAP44, POU5F2, VIPR1,
RP11-556O9.4, TRIM66, ARAP2, NPAP1, GSDMB, GTF2I, SRP72P2, POC1B, RPL18P10, BAZ2B, PSD4, RP11-1023L17.1, ZNF75BP, ZNF277, ATP2C2, OR5P3, KRTAP5-9, SYTL2, ALOX12P2, LPP, ZNF33BP1, SMG1P3, KMT2C, SZT2, TSHZ2,
UGT1A13P, PADI3, BNIP3P39, CACNA1D, FARP2, RP11-829H16.5, INSYN2A, MARK3P1, FAM174B, ICA1, ZNF81, RP11-188C12.2, OR5P1P, ZNF564, DLEU1, ZKSCAN1, GCNT4, USP34, ARFGEF1, RP11-11M20.2, AVL9, ZDHHC20, PPP1R11P2, BCAS1, RABGAP1L,
ZNF486, RP11-420B22.2, ZNF559, RP1-168P16.3, VPS13B, BNIP3P42, FNTA, ZNF737, CENPUP2, RP11-108A14.2, TRIM13, RP11-474L11.5, PARP4, KIF28P, RP11-124L9.1, PLEKHM1P1, HLA-DQA1, DDX3P2, ZNF655, SCGB2B3P, RP11-351O1.3, CYP4A43P, RP11-274B21.1, DDI2, FHAD1,
MAPK10, NAIP, RP11-393I2.2, RP11-180P8.4, THADA, RP11-453N18.1, PROX2, MRTFB, CTD-2566J3.2, SPICE1, NIPAL2, SPDYE5, RP11-386M24.5, FRG1KP, ZNF433, CTNND1, SPOCD1, MARCKSL1P1, UBN2, FSIP2, ERVW-1, USP3, MAP3K5, RP11-340C20.3, RP11-108M11.3,
NAALADL2, ZNF33A, BLTP1, SH3TC2, ZNF252P, NPEPPS, SMG1P4, AL590762.10, ACOT11, TRIM4, ZNF83, AC007000.10, MAML3, ZNF701, ARHGAP32, FDPSP7, RP11-38O23.3, MLYCD, TPM3P9, TP63, ZNF836, PATJ, APOL4, ZNF254, AC091492.2

Transcription factor: ZNF846 (zinc finger protein 846)
